Organism: Xenopus tropicalis
Source: Alliance of Genome Resources disease annotations
Evidence codes: IEA electronic annotation

Associated genes (3):
- scn1a (sodium channel, voltage gated, type I alpha subunit): implicated via orthology, IEA based on SCN9A (Hsa)
- scn2a (sodium channel, voltage gated, type II alpha subunit): implicated via orthology, IEA based on SCN9A (Hsa)
- scn3a (sodium channel, voltage gated, type III alpha subunit): implicated via orthology, IEA based on SCN9A (Hsa)

Disease: paroxysmal extreme pain disorder
An autonomic nervous system disease characterized by onset in the neonatal period or infancy of paroxysms of rectal, ocular, or submandibular pain with flushing that has material basis in heterozygous mutation in the SCN9A gene on chromosome 2q24.3.
Identifier: DOID:0111537
Synonyms: familial rectal pain; PEPD; PEXPD; submandibular, ocular, and rectal pain with flushing
Parent terms: is a autosomal dominant disease; is a autonomic nervous system disease; is a Pain
